Organism: Homo sapiens
Source: Harmonizome dataset HMDB Metabolites of Enzymes
Set type: metabolite
Association: protein-metabolite associations by manual literature curation
Measurement: association by literature curation

Genes (34):
APOA1, APOA4, APOA5, APOB, APOC3, APOE, CD36, CEL, CES1, CETP, CPT1A, CPT1B, CPT2, DGAT1, DGAT2, LIPA, LIPC, LIPE, LIPF, LIPG, LPL, MGLL, MOGAT1, MOGAT2, MOGAT3,
MTTP, P4HB, PLB1, PNLIP, PNLIPRP1, PNLIPRP2, PNPLA3, PNPLA4, SLC27A1

Gene list: TG(20:4(5Z,8Z,11Z,14Z)/22:5(4Z,7Z,10Z,13Z,16Z)/20:4(8Z,11Z,14Z,17Z))
Link: http://www.hmdb.ca/metabolites/HMDB54260
